Hepatitis C virus (isolate JK049): curated Gene Ontology annotations
Source: UniProt-GOA
Evidence codes: ISS sequence or structural similarity

ATP hydrolysis activity (molecular function, GO:0016887)
- Q68801 (Genome polyprotein): enables, ISS

ribonucleoside triphosphate phosphatase activity (molecular function, GO:0017111)
- Q68801: enables, ISS

host cell cytoplasm (cellular component, GO:0030430)
- Q68801: located in, ISS

host cell endoplasmic reticulum membrane (cellular component, GO:0044167)
- Q68801: located in, ISS

host cell lipid droplet (cellular component, GO:0044186)
- Q68801: located in, ISS

host cell mitochondrial membrane (cellular component, GO:0044191)
- Q68801: located in, ISS

host cell mitochondrion (cellular component, GO:0033650)
- Q68801: located in, ISS

host cell nucleus (cellular component, GO:0042025)
- Q68801: located in, ISS

host cell plasma membrane (cellular component, GO:0020002)
- Q68801: located in, ISS
